negative regulation of extrinsic apoptotic signaling pathway via death domain receptors
Homo sapiens, Gene Ontology annotations

Any process that stops, prevents or reduces the frequency, rate or extent of extrinsic apoptotic signaling pathway via death domain receptors.

Identifier: GO:1902042
Synonyms: down regulation of extrinsic apoptotic signaling pathway via death domain receptors; down-regulation of extrinsic apoptotic signaling pathway via death domain receptors; downregulation of extrinsic apoptotic signaling pathway via death domain receptors
Parent terms: is a regulation of extrinsic apoptotic signaling pathway via death domain receptors; is a negative regulation of extrinsic apoptotic signaling pathway
Regulates: negatively regulates extrinsic apoptotic signaling pathway via death domain receptors
Child terms with annotated genes: negative regulation of TRAIL-activated apoptotic signaling pathway (3)
Aspect: biological process
Evidence codes: IBA biological aspect of ancestor; IDA direct assay; IEA electronic annotation; IMP mutant phenotype; ISS sequence or structural similarity; NAS non-traceable author statement

Genes annotated directly (25):
- GSK3B (glycogen synthase kinase 3 beta): involved in, IMP PMID:18846110
- TMBIM1 (transmembrane BAX inhibitor motif containing 1): involved in, IMP PMID:21107705; IBA
- FGB (fibrinogen beta chain): involved in, IDA (occurs in endothelial cell) PMID:10903502
- BMP5 (bone morphogenetic protein 5): involved in, NAS (part of cellular response to tumor necrosis factor) PMID:21319131
- FGG (fibrinogen gamma chain): involved in, IDA (occurs in endothelial cell) PMID:10903502; IEA
- BCL2L1 (BCL2 like 1): acts upstream of or within, IDA PMID:26582200
- GPX1 (glutathione peroxidase 1): involved in, IMP PMID:12221075
- PEA15 (proliferation and apoptosis adaptor protein 15): involved in, IDA PMID:10442631; IBA; IEA
- FGA (fibrinogen alpha chain): involved in, IDA (occurs in endothelial cell) PMID:10903502; IEA
- NOS3 (nitric oxide synthase 3): involved in, ISS
- TNFAIP3 (TNF alpha induced protein 3): involved in, IDA PMID:12167698
- ARHGEF2 (Rho/Rac guanine nucleotide exchange factor 2): involved in, ISS
- BRCA1 (BRCA1 DNA repair associated): involved in, IMP (occurs in endothelial cell of umbilical vein) PMID:23415688
- SFRP2 (secreted frizzled related protein 2): involved in, IEA
- FAIM2 (Fas apoptotic inhibitory molecule 2): acts upstream of or within, IDA PMID:26582200 | involved in, IBA
- HMOX1 (heme oxygenase 1): involved in, IMP PMID:18202225
- RFFL (ring finger and FYVE like domain containing E3 ubiquitin protein ligase): involved in, IMP PMID:15069192; IBA; IEA
- SCRT2 (scratch family transcriptional repressor 2): involved in, ISS
- FAIM (Fas apoptotic inhibitory molecule): involved in, IBA
- CFLAR (CASP8 and FADD like apoptosis regulator): acts upstream of or within, IDA PMID:26582200 | involved in, IMP PMID:18202225
- SERPINE1 (serpin family E member 1): involved in, IMP PMID:18835034
- DDX3X (DEAD-box helicase 3 X-linked): involved in, IMP PMID:18846110
- GRINA (glutamate ionotropic receptor NMDA type subunit associated protein 1): involved in, IBA
- RNF34 (ring finger protein 34): involved in, IMP PMID:15069192; IBA; IEA
- ICAM1 (intercellular adhesion molecule 1): involved in, IDA (occurs in endothelial cell) PMID:10903502

Further genes annotated to more specific terms (3):
MIR222, MIR221, PARK7
